# Fetal Development-L1-Extravillous Trophoblasts

Organism: Homo sapiens
Source: Enrichr library Azimuth 2023
Set type: marker genes of a cell type
Resource: https://azimuth.hubmapconsortium.org/

Genes (9):
ADAM12 FLT1 FSTL3 ISM2 NOTUM PAPPA2 PRG2 QSOX1 SERPINE2
